Organism: Sus scrofa
Source: Gene Ontology annotations
Aspect: biological process
Evidence codes: IEA electronic annotation

Genes annotated directly (1):
- AQP1 (aquaporin 1): involved in, IEA

GO term: cerebrospinal fluid secretion
The regulated release of cerebrospinal fluid (CSF) from the choroid plexus of the lateral, third and fourth ventricles. The cerebrospinal fluid is a clear liquid that located within the ventricles, spinal canal, and subarachnoid spaces.
Identifier: GO:0033326
Synonyms: CSF secretion
Parent terms: is a body fluid secretion; is a secretion by tissue
